Organism: Homo sapiens
Source: Enrichr library DisGeNET
Set type: genes associated with a disease
Resource: https://www.disgenet.org

Genes (9):
ATP1A2, CACNA1A, CALCA, CSAD, DNAH8, KCNK18, PRKCSH, SCN1A, TGFBI

Gene list: Hemiplegic migraine, familial type 1
